microRNA set: GABAergic synapse
Species: Rattus norvegicus
Database: miEAA, KEGG mature

microRNAs (5):
rno-miR-290, rno-miR-23a-3p, rno-miR-30e-5p, rno-miR-92a-3p, rno-miR-500-3p
